glycerophosphoinositol glycerophosphodiesterase activity
Saccharomyces cerevisiae S288C, Gene Ontology annotations

Catalysis of the reaction: 1-(sn-glycero-3-phospho)-1D-myo-inositol + H2O = sn-glycerol 3-phosphate + myo-inositol + H+.

Identifier: GO:0047395
Parent terms: is a phosphoric diester hydrolase activity
Aspect: molecular function
Evidence codes: IEA electronic annotation

Genes annotated directly (1):
- GDE1 (glycerophosphocholine phosphodiesterase): enables, IEA
